Organism: Homo sapiens
Source: MSigDB 2026.2.Hs, GO biological process

Members (16):
MIR21, IL1RAP, IL1A, VRK2, TAX1BP1, SIGIRR, PYDC1, IL1R2, MIR27A, ZNF675, IL1R1, IL1RN, OTUD4, ZBP1, IL6, IL1B

Gene set: GOBP_REGULATION_OF_INTERLEUKIN_1_MEDIATED_SIGNALING_PATHWAY
regulation of interleukin-1-mediated signaling pathway
Exact source: GO:2000659
